Organism: Rattus norvegicus
Source: Gene Ontology annotations
Aspect: biological process
Evidence codes: IEA electronic annotation; ISO sequence orthology; ISS sequence or structural similarity

Genes annotated directly (2):
- Slc38a3 (solute carrier family 38, member 3): involved in, ISS; IEA; ISO
- Slc7a1 (solute carrier family 7 member 1): involved in, ISO

GO term: L-histidine import across plasma membrane
The directed movement of L-histidine from outside of a cell, across the plasma membrane and into the cytosol.
Identifier: GO:1903810
Synonyms: L-histidine import into cell
Parent terms: is a L-histidine transmembrane transport; is a amino acid import across plasma membrane
